Organism: Rattus norvegicus
Source: Alliance of Genome Resources disease annotations
Evidence codes: IEA electronic annotation

Associated genes (1):
- Setd1a (SET domain containing 1A, histone lysine methyltransferase): implicated via orthology, IEA based on SETD1A (Hsa)

Disease: early-onset epilepsy 2
An epilepsy characterized by neonatal to childhood onset of generalized tonic-clonic seizures that has material basis in heterozygous mutation in the SETD1A gene on chromosome 16p11.2.
Identifier: DOID:0070471
Synonyms: early-onset epilepsy-2 with or without developmental delay; EPEDD; EPEO2; EPILEPSY, EARLY-ONSET, WITH OR WITHOUT DEVELOPMENTAL DELAY
Parent terms: is a autosomal dominant disease; is a Developmental Disabilities; is a early-onset epilepsy
